Therapeutic Target Database, literature-reported target

Drugs by highest clinical status
Preclinical: ICA-69673 (modulator)
Investigative: QO-58 (activator); ICA-27243 (activator); ztz240 (activator); (S)-N-[1-(3-morpholin-4-yl-phenyl)-ethyl]-3-phenyl-acrylamide (activator); zinc pyrithione (activator); XE991 (blocker (channel blocker)); PD-32577 (inhibitor); PIP2 (activator); [14C]TEA (blocker (channel blocker))

Function: Probably importantin the regulation of neuronal excitability. Associates with kcnq3 to form a potassium channel with essentially identical properties to the channel underlying the native m-current.
Class: Voltage-gated ion channel
Synonyms: Voltage-gated potassium channel subunit Kv7.2; Neuroblastoma-specific potassium channel alpha subunit KvLQT2; Neuroblastoma-specific potassium channel KQT-like 2; KQT-like 2; KCNQ2; K+ channel KCNQ2
Gene: KCNQ2
Target: Voltage-gated potassium channel Kv7.2 (KCNQ2)
